ubiquitin binding
Nakaseomyces glabratus CBS 138, Gene Ontology annotations

Binding to ubiquitin, a protein that when covalently bound to other cellular proteins marks them for proteolytic degradation.

Identifier: GO:0043130
Parent terms: is a ubiquitin-like protein binding
Aspect: molecular function
Evidence codes: IEA electronic annotation

Genes annotated directly: enables, IEA (7):
- CAGL0A04345g
- CAGL0K01199g
- CAGL0J06490g
- EGD2 (Egd2p)
- CAGL0M08580g
- CAGL0M01320g
- CAGL0K00869g
